microRNA set: GO0005615 extracellular space
Species: Rattus norvegicus
Database: miEAA, miRWalk GO mature

microRNAs (15):
rno-miR-664-3p rno-miR-292-5p rno-miR-132-3p rno-miR-133b-3p rno-miR-206-3p rno-miR-320-3p rno-miR-125a-5p rno-miR-133a-3p rno-miR-494-3p rno-miR-29b-3p rno-miR-1-3p rno-miR-338-3p rno-miR-21-5p rno-miR-30c-5p rno-miR-290
